Disease: achondrogenesis type IA
Species: Mus musculus
Database: Alliance of Genome Resources disease annotations
Description: An achondrogenesis that results in abnormal ossification of the located in vertebral column or located in spine.
Identifier: DOID:0080054
Synonyms: ACG1A; achondrogenesis, Houston-Harris type; achondrogenesis type 1A; Houston-Harris achondrogenesis
Parent terms: is a autosomal recessive disease; is a spinal disease; is a achondrogenesis; is a achondroplasia
Evidence codes: IEA electronic annotation; TAS traceable author statement

Associated genes (1):
- Trip11 (thyroid hormone receptor interactor 11): implicated, TAS (Trip11<m1Mawa>) PMID:20089971 | implicated via orthology, IEA based on TRIP11 (Hsa)
